Organism: Mus musculus
Source: Gene Ontology annotations
Aspect: biological process
Evidence codes: IEA electronic annotation; IMP mutant phenotype; ISO sequence orthology

Genes annotated directly (4):
- Capn10 (calpain 10): involved in, IMP PMID:15044459; IEA; ISO
- Mapk8 (mitogen-activated protein kinase 8): involved in, ISO
- Psmd9 (proteasome (prosome, macropain) 26S subunit, non-ATPase, 9): involved in, ISO
- Ryr2 (ryanodine receptor 2, cardiac): involved in, IMP PMID:15044459; IEA; ISO

GO term: type B pancreatic cell apoptotic process
Any apoptotic process in a type B pancreatic cell, a cell located towards center of the islets of Langerhans that secretes insulin.
Identifier: GO:0097050
Synonyms: pancreatic B cell apoptosis; pancreatic beta cell apoptosis
Parent terms: is a epithelial cell apoptotic process
